Organism: Gallus gallus
Source: Gene Ontology annotations
Aspect: cellular component
Evidence codes: IBA biological aspect of ancestor; IEA electronic annotation

Genes annotated directly (6):
- VPS33A (VPS33A core subunit of CORVET and HOPS): colocalizes with, IEA
- CLTC: part of, IEA; IBA
- BAIAP2L2 (BAI1 associated protein 2 like 2): part of, IEA
- CLTA: part of, IEA
- VPS41 (VPS41 subunit of HOPS complex): colocalizes with, IEA
- CLTCL1: part of, IEA; IBA

GO term: clathrin complex
A protein complex that consists of three clathrin heavy chains and three clathrin light chains, organized into a symmetrical three-legged structure called a triskelion. In clathrin-coated vesicles clathrin is the main component of the coat and forms a polymeric mechanical scaffold on the vesicle surface.
Identifier: GO:0071439
Synonyms: clathrin triskelion
Parent terms: is a membrane protein complex; part of clathrin coat
